# Sertoli-Leydig cell tumor

Organism: Xenopus tropicalis
Source: Alliance of Genome Resources disease annotations
Evidence codes: IEA electronic annotation

A sex cord-gonadal stromal tumor characterized by variable proportions of Sertoli cells, Leydig cells, primitive gonadal stroma and/or heterologous elements located in the ovaries and testicles.

Associated genes (1):
- inha (inhibin subunit alpha): marker via orthology, IEA based on INHA (Hsa)

Identifier: DOID:2997
Synonyms: androblastoma; Androblastomas; Arrhenoblastoma; Sertoli-Leydig cell tumors
Parent terms: is a sex cord-gonadal stromal tumor
